Vascular endothelial cell, Skin
Homo sapiens, CellMarker 2.0

Cell Ontology: CL:0000115
Papers: Single-cell transcriptome analysis of human skin identifies novel fibroblast subpopulation and enrichment of immune subsets in atopic dermatitis. The Journal of allergy and clinical immunology 2020 (PMID 32035984) | Single cell transcriptomic landscape of diabetic foot ulcers. Nature communications 2022 (PMID 35013299)
Tissue: Skin
Condition: normal

Marker genes (5):
- HEY1 (hes related family bHLH transcription factor with YRPW motif 1): experiment (PMID 32035984)
- GPIHBP1 (glycosylphosphatidylinositol anchored high density lipoprotein binding protein 1): experiment (PMID 32035984)
- PECAM1 (platelet and endothelial cell adhesion molecule 1): experiment (PMID 32035984)
- VWF (von Willebrand factor): experiment (PMID 32035984)
- ACKR1 (atypical chemokine receptor 1 (Duffy blood group)): experiment (PMID 32035984, 35013299)
